Organism: Homo sapiens
Source: miEAA, NPInter mature

microRNAs (90):
- hsa-miR-103a-2-5p
- hsa-miR-107
- hsa-miR-1197
- hsa-miR-1226-3p
- hsa-miR-1233-3p
- hsa-miR-124-3p
- hsa-miR-125b-2-3p
- hsa-miR-1260a
- hsa-miR-1260b
- hsa-miR-1275
- hsa-miR-128-3p
- hsa-miR-130a-3p
- hsa-miR-130b-3p
- hsa-miR-145-3p
- hsa-miR-148a-3p
- hsa-miR-148b-3p
- hsa-miR-149-3p
- hsa-miR-152-3p
- hsa-miR-16-1-3p
- hsa-miR-181a-3p
- hsa-miR-181b-5p
- hsa-miR-181c-3p
- hsa-miR-181d-5p
- hsa-miR-1825
- hsa-miR-187-3p
- hsa-miR-1915-3p
- hsa-miR-19a-3p
- hsa-miR-19b-1-5p
- hsa-miR-19b-2-5p
- hsa-miR-2053
- hsa-miR-210-3p
- hsa-miR-2113
- hsa-miR-2115-3p
- hsa-miR-23a-3p
- hsa-miR-23b-3p
- hsa-miR-24-2-5p
- hsa-miR-27a-3p
- hsa-miR-27b-3p
- hsa-miR-28-3p
- hsa-miR-296-3p
- hsa-miR-298
- hsa-miR-29b-2-5p
- hsa-miR-301a-3p
- hsa-miR-301b-3p
- hsa-miR-3120-3p
- hsa-miR-3127-5p
- hsa-miR-3138
- hsa-miR-3139
- hsa-miR-3153
- hsa-miR-3166
- hsa-miR-324-3p
- hsa-miR-330-3p
- hsa-miR-339-5p
- hsa-miR-342-3p
- hsa-miR-346
- hsa-miR-361-3p
- hsa-miR-3666
- hsa-miR-370-3p
- hsa-miR-424-3p
- hsa-miR-4254
- hsa-miR-4262
- hsa-miR-4288
- hsa-miR-4295
- hsa-miR-454-3p
- hsa-miR-513a-3p
- hsa-miR-519a-3p
- hsa-miR-519b-3p
- hsa-miR-519c-3p
- hsa-miR-519e-3p
- hsa-miR-548a-3p
- hsa-miR-548c-3p
- hsa-miR-548d-3p
- hsa-miR-548e-3p
- hsa-miR-548f-3p
- hsa-miR-548h-5p
- hsa-miR-551b-3p
- hsa-miR-589-3p
- hsa-miR-590-3p
- hsa-miR-602
- hsa-miR-615-3p
- hsa-miR-632
- hsa-miR-654-3p
- hsa-miR-657
- hsa-miR-664a-3p
- hsa-miR-671-3p
- hsa-miR-7-1-3p
- hsa-miR-708-3p
- hsa-miR-891b
- hsa-miR-92a-2-5p
- hsa-miR-939-5p

microRNA set: PSAP
